# SOX2 (SRY-box transcription factor 2)

Organism: Homo sapiens
Source: TransmiR v3, ChIP-seq

Level 1: binding at a predicted promoter (253):
hsa-mir-6132, hsa-mir-7159, hsa-mir-330, hsa-mir-183, hsa-mir-6794, hsa-mir-30c-1, hsa-mir-328, hsa-mir-3193, hsa-mir-4793, hsa-mir-568, hsa-mir-1469, hsa-mir-191, hsa-mir-6842, hsa-mir-5011, hsa-mir-10397, hsa-mir-124-2, hsa-mir-3064, hsa-mir-11399, hsa-mir-4452, hsa-mir-6724-3, hsa-mir-5579, hsa-mir-324, hsa-mir-1226, hsa-mir-200c, hsa-mir-5583-2,
hsa-mir-3913-2, hsa-mir-3666, hsa-mir-4780, hsa-mir-6721, hsa-mir-384, hsa-mir-99a, hsa-mir-648, hsa-mir-8059, hsa-mir-613, hsa-mir-6724-4, hsa-mir-629, hsa-mir-106a, hsa-mir-4635, hsa-mir-3913-1, hsa-mir-18b, hsa-mir-4799, hsa-mir-3174, hsa-mir-3915, hsa-let-7c, hsa-mir-4796, hsa-mir-548f-5, hsa-mir-663a, hsa-mir-4472-2, hsa-mir-1283-1, hsa-mir-7107,
hsa-mir-3169, hsa-mir-1227, hsa-mir-8053, hsa-mir-7978, hsa-mir-362, hsa-mir-10396b, hsa-mir-92a-2, hsa-mir-6859-2, hsa-mir-4318, hsa-mir-6077, hsa-mir-3648-2, hsa-mir-3976, hsa-mir-554, hsa-mir-371a, hsa-mir-4674, hsa-mir-6724-1, hsa-mir-6863, hsa-mir-5683, hsa-mir-12128, hsa-mir-219b, hsa-mir-188, hsa-mir-8082, hsa-mir-4442, hsa-mir-499a, hsa-mir-4682,
hsa-mir-548j, hsa-mir-6073, hsa-mir-8078, hsa-mir-3917, hsa-mir-124-3, hsa-mir-10396a, hsa-mir-7849, hsa-mir-5194, hsa-mir-24-2, hsa-mir-579, hsa-mir-6868, hsa-mir-1302-3, hsa-mir-1302-5, hsa-mir-4420, hsa-mir-4648, hsa-mir-6843, hsa-mir-6850, hsa-mir-3680-2, hsa-mir-1275, hsa-mir-5047, hsa-mir-4773-2, hsa-mir-3914-1, hsa-mir-3198-2, hsa-mir-5094, hsa-mir-520a,
hsa-mir-1262, hsa-mir-548s, hsa-mir-4496, hsa-mir-219a-1, hsa-mir-5196, hsa-mir-12125, hsa-mir-363, hsa-mir-4508, hsa-mir-6775, hsa-mir-6761, hsa-mir-4640, hsa-mir-3137, hsa-mir-924, hsa-mir-1972-1, hsa-mir-130a, hsa-mir-4437, hsa-mir-96, hsa-mir-3681, hsa-mir-4465, hsa-mir-19b-2, hsa-mir-425, hsa-mir-6719, hsa-mir-23a, hsa-mir-10401, hsa-mir-1284,
hsa-mir-515-1, hsa-mir-4644, hsa-mir-515-2, hsa-mir-802, hsa-mir-6833, hsa-mir-6888, hsa-mir-1258, hsa-mir-519c, hsa-mir-501, hsa-mir-1243, hsa-mir-4729, hsa-mir-3173, hsa-mir-4460, hsa-mir-548ad, hsa-mir-5582, hsa-mir-708, hsa-mir-1305, hsa-mir-6724-2, hsa-mir-4783, hsa-mir-512-1, hsa-mir-6780b, hsa-mir-6780a, hsa-mir-3648-1, hsa-mir-29b-1, hsa-mir-103a-2,
hsa-mir-6799, hsa-mir-500a, hsa-mir-7845, hsa-mir-373, hsa-mir-372, hsa-mir-320c-1, hsa-mir-526b, hsa-mir-27a, hsa-mir-4447, hsa-mir-3190, hsa-mir-4659b, hsa-mir-548z, hsa-mir-7-3, hsa-mir-936, hsa-mir-29a, hsa-mir-486-2, hsa-mir-1200, hsa-mir-7977, hsa-mir-607, hsa-mir-361, hsa-mir-520e, hsa-mir-3921, hsa-mir-125b-2, hsa-mir-4726, hsa-mir-532,
hsa-mir-6728, hsa-mir-3145, hsa-mir-548h-2, hsa-mir-3943, hsa-mir-4677, hsa-mir-4645, hsa-mir-4434, hsa-mir-205, hsa-mir-4297, hsa-mir-3927, hsa-mir-8075, hsa-mir-6789, hsa-mir-3140, hsa-mir-9898, hsa-mir-6800, hsa-mir-502, hsa-mir-512-2, hsa-mir-519e, hsa-mir-2276, hsa-mir-498, hsa-mir-500b, hsa-mir-3148, hsa-mir-6785, hsa-mir-6810, hsa-mir-3605,
hsa-mir-675, hsa-mir-4803, hsa-mir-8089, hsa-mir-4712, hsa-mir-6730, hsa-mir-20b, hsa-mir-12136, hsa-mir-4701, hsa-mir-5692b, hsa-mir-4708, hsa-mir-204, hsa-mir-9-3, hsa-mir-4666a, hsa-mir-1323, hsa-mir-30e, hsa-mir-8070, hsa-mir-3131, hsa-mir-6124, hsa-mir-6068, hsa-mir-4451, hsa-mir-4654, hsa-mir-8073, hsa-mir-2114, hsa-mir-325, hsa-mir-2355,
hsa-mir-5191, hsa-mir-3202-1, hsa-mir-1915, hsa-mir-4655, hsa-mir-660, hsa-mir-1303, hsa-mir-9902-2, hsa-mir-1972-2, hsa-mir-3919, hsa-mir-1231, hsa-mir-4462, hsa-mir-4312, hsa-mir-520f, hsa-mir-3674, hsa-mir-4734, hsa-mir-1183, hsa-mir-30a, hsa-mir-141, hsa-mir-3942, hsa-mir-664a, hsa-mir-6084, hsa-mir-4709, hsa-mir-5009, hsa-mir-153-1, hsa-mir-3164,
hsa-mir-4482, hsa-mir-556, hsa-mir-6827

Level 2: binding at a promoter supported by high-throughput data (56):
hsa-mir-2117, hsa-mir-6816, hsa-mir-302a, hsa-mir-367, hsa-mir-6793, hsa-mir-6807, hsa-mir-16-2, hsa-mir-6750, hsa-mir-638, hsa-mir-1244-1, hsa-mir-6870, hsa-mir-302c, hsa-mir-3650, hsa-mir-28, hsa-mir-628, hsa-mir-582, hsa-mir-4748, hsa-mir-7113, hsa-mir-4642, hsa-mir-3119-2, hsa-mir-454, hsa-mir-1248, hsa-mir-92b, hsa-mir-4691, hsa-mir-4485,
hsa-mir-4304, hsa-mir-4461, hsa-mir-21, hsa-mir-15b, hsa-mir-93, hsa-mir-6786, hsa-mir-1254-1, hsa-mir-302d, hsa-mir-302b, hsa-mir-3163, hsa-mir-6749, hsa-mir-301a, hsa-mir-548x, hsa-mir-216b, hsa-mir-548aw, hsa-mir-548v, hsa-mir-630, hsa-mir-25, hsa-mir-3115, hsa-mir-3607, hsa-mir-762, hsa-mir-135a-2, hsa-mir-4435-1, hsa-mir-4653, hsa-mir-106b,
hsa-mir-9-2, hsa-mir-219a-2, hsa-mir-3652, hsa-mir-6762, hsa-mir-1251, hsa-mir-4673
